# familial hyperinsulinemic hypoglycemia 5

Organism: Drosophila melanogaster
Source: Alliance of Genome Resources disease annotations
Evidence codes: IEA electronic annotation

A hyperinsulinemic hypoglycemia characterized by autosomal dominant inheritance of postprandial hypoglycemia, fasting hyperinsulinemia, and an elevated serum insulin-to-C peptide ratio that has material basis in mutation in the INSR gene on chromosome 19p13.

Associated genes (1):
- InR (Insulin-like receptor): implicated via orthology, IEA based on INSR (Hsa)

Identifier: DOID:0070220
Synonyms: HHF5; hyperinsulinemic hypoglycemia due to INSR deficiency; hyperinsulinemic hypoglycemia due to insulin receptor deficiency; hyperinsulinism due to INSR deficiency
Parent terms: is a autosomal dominant disease; is a hyperinsulinemic hypoglycemia
